Central nervous system lymphoma
Homo sapiens, Enrichr library DisGeNET

Set type: genes associated with a disease
Resource: https://www.disgenet.org

Genes (15):
MIR184, IL4, TBC1D9, ABCB1, STAT6, MALT1, PDLIM7, TBL1XR1, SERPINC1, IL10, IRF4, CXCL12, CXCL13, CSF2, LAMC2
